Organism: Rattus norvegicus
Source: Alliance of Genome Resources disease annotations
Evidence codes: IEA electronic annotation

Associated genes (1):
- Stard7 (StAR-related lipid transfer domain containing 7): implicated via orthology, IEA based on STARD7 (Hsa)

Disease: familial adult myoclonic epilepsy 2
A familial adult myoclonic epilepsy characterized by onset of tremor affecting the fingers, hand, and voice in adolescence or young adulthood with somewhat later onset of rhythmic myoclonic jerks and generalized tonic-clonic seizures that has material basis in a heterozygous 5-bp repeat expansion in STARD7 on chromosome 2q11.2.
Identifier: DOID:0111692
Synonyms: ADCME; BAFME2; benign adult familial myoclonic epilepsy 2; benign adult familial myoclonic epilepsy type 2; cortical myoclonus and epilepsy, autosomal dominant; FAME2
Parent terms: is a autosomal dominant disease; is a familial adult myoclonic epilepsy
